Phenotype: abnormal development of foregut
Species: Xenopus laevis
Database: Xenbase phenotype annotations
Description: An abnormal development of the foregut.
Identifier: XPO:0131870

Genes whose perturbation gives this phenotype (2):
- sfrp5.L (secreted frizzled-related protein 5 L homeolog): morpholino injection PMID:18981481
- sfrp5.S (secreted frizzled-related protein 5 S homeolog): morpholino injection PMID:18981481
